# hsa-miR-1269a

Organism: Homo sapiens
Source: DIANA-TarBase v9

Targets supported by HITS-CLIP (515):
CREB5, NUP85, SH2B3, FNDC3A, DNAJC11, ABL2, TFIP11, ATG2B, APPBP2, DHX57, ANGEL1, ACTN4, ZCCHC24, APBB2, PPP4R4, SCN2A, BRPF3, SMG1, DCAF6, CACHD1, COPS4, TPM4, HIVEP1, ENSG00000273217, STX4,
ATL1, PHIP, SUGP1, IGFBP5, SYPL1, IRF2BP2, TANC2, ZNF346, SERINC1, GSK3B, YEATS2, NFIL3, PTDSS1, AMMECR1L, APLP1, TIAM2, DMXL2, CELSR2, VPS35, SYN2, TLL1, BCLAF3, STXBP3, ARID5B, TXNDC16,
DHPS, MDFIC, EPN2, QSOX1, FBXO3, SPOPL, CBX5, NIPBL, PPTC7, GABRA1, KIT, MAPK14, TLE1, MRPS11, MEF2A, CDKAL1, CYFIP1, ZNF687, ATP5PF, MAP1B, PAPOLA, OXSR1, LEMD3, OAZ1, FBXO33,
DESI2, PPP3R1, XPO7, ELF2, NPAT, SGK1, DAAM1, WDR48, LARP4B, HSPA4, USP2, ERP44, LDLR, CDK5RAP1, TRIM52, TNIK, MIER1, NCAPD3, ZMAT1, TAF9B, CHERP, MAN2A1, UBE2H, GNA13, RLF,
ENSG00000273398, RNF145, RAP1B, ABTB3, FNDC3B, ENSG00000285589, PRPSAP2, CUL1, GPAT3, CDK20, BMP1, HK2, TTBK2, AKAP10, RBM18, SETDB1, USP8, CREBBP, ARHGAP11A, UBXN7, PRDM4, DVL3, RICTOR, NFIX, UBL3,
ECM1, SMARCA5, PIK3CG, PGM2L1, STK4, GLMP, SRGAP3, TRIP12, DYRK1A, AKAP6, PER2, CCDC50, TFDP2, FAT4, TENT4B, ZNF704, ANKRD40, VCAN, RIMS1, FNIP2, CDC42BPB, NFE2L1, MAP6, SRGAP1, XPO4,
RAD21, ZC3H7B, ZNF326, NID2, YLPM1, FSTL1, PTPRJ, ACOT7, IRS2, COPG1, TOM1L2, SRR, CARM1, MAP3K9, MAPK8IP2, GATAD2B, AKAP9, CDK9, SLC9A9, GPRIN3, ANKS1B, GATAD2A, AP3D1, C22orf39, MARCHF6,
TXNRD1, BRWD3, PCDH20, PDZD8, ARFGEF1, ENSG00000197991, CHM, MTOR, TMUB2, AHCTF1, EIF3A, MOGS, LRRC59, SLX4, ZFP91-CNTF, CTNND2, TRAPPC11, USP49, IL1RAPL1, KCNA1, RIMS4, SLC43A3, IGSF9B, OBI1, EIF3H,
HIRA, CPNE1, FAF1, MYOF, GRM7, GRB10, ABCD3, RHEB, ERGIC1, CLIP1, VDAC3, KIF5C, MAPT, MTX2, SUCO, HIF1A, ERF, PPP6R1, CDKN2D, GAPVD1, ACAP2, PTPRG, TJP1, GRIA2, SMPDL3A,
SP1, CPD, CFLAR, BLTP1, WEE1, NFASC, ZFP91, SPATS2L, MBTPS2, KIF2A, FAM120A, TUT4, IPO7, RGP1, KPNA4, MSI2, KBTBD2, ARID4B, NAV1, SFXN1, QRICH1, ATP11A, EXT2, PCDHGC5, LAMP2,
CILK1, NFAT5, ZFHX4, GPN3, TRIO, CMTM7, ARHGEF3, UBN2, LMNB2, MAU2, SPTLC2, CLOCK, ALS2, ROR1, SPTAN1, ZNF644, HELZ, SDCCAG8, CASC3, PAK2, MIX23, MAPK1, GSTP1, PI4KA, GSPT2,
DLGAP1, SPIRE1, BRD10, C1orf21, PLXNA4, STRBP, PPM1A, SMAD5, RAB35, STK40, KDM2B, KLHL8, ABI1, RIMS2, GPD2, ZMYM4, TBL1XR1, JUN, THAP12, SERPINA1, TUBGCP4, FEM1B, FUBP3, KCNJ3, SF3A1,
SYNE1, ECI1, CLSTN1, RAB4A, ZNF207, SLITRK2, STK32A, CLCN4, RIT1, UBR3, SLAIN2, PACSIN2, RB1CC1, CYLD, ZNF592, ARHGAP21, CHD7, GABBR1, CDK13, LSM14A, ZWINT, MED23, NECAB1, GPRASP1, LAMC1,
TRAK1, BICC1, SNX30, TMEM101, MYO18A, KCNK10, SPTBN1, TAF5L, IFFO2, ATF7IP, EIF4B, GRAMD1B, TIMP2, PRICKLE1, RAB3GAP2, FBXO34, SDHB, RBM23, RASGRP1, USP35, ENSG00000285837, WDFY3, PRUNE2, USP9Y, PRPF8,
ANKRD6, UNC79, ELK3, MADD, TBR1, GBF1, LOXL2, RAPGEF6, TP53BP1, GALNT10, ENSG00000288721, SMURF2, CNOT1, TENT2, ENSG00000285708, PDLIM1, GART, MSH3, ENSG00000262304, CSRNP3, RBM6, NR1D2, SFT2D2, FRMD6, CRPPA,
MAGEL2, GRIA1, GNAI3, FKBP15, TBC1D20, SRSF8, DAD1, CCDC186, DST, ARHGEF18, IRAG2, TOP2B, LUC7L3, NAA25, VAT1, ZNF652, BCL9L, PRKAA2, ARID1B, ERBB4, SLC38A2, CAAP1, UTP25, DPYSL2, SLC29A1,
ASH1L, ATIC, SLIT1, CX3CR1, SPART, TRIM28, OIP5, LHX6, HBP1, UBE2B, RNF149, FARSB, R3HDM1, ABCA12, TUBB4B, RAPGEF4, INPP5F, SON, NFE2L2, RHOB, EXTL3, ZNF365, ZYG11B, ENSG00000272897, NPM1,
MPHOSPH9, KCMF1, CAPZA1, DMTN, RBM5, TDRD7, HERC4, KAT7, ZDHHC7, MED12, RBFOX2, CHD8, CSTF2, SCAF11, SHPK, TMEM108, DARS1, GRIN2B, SGIP1, MEIS2, FAT1, NXT2, RPS16, MBOAT2, NUP153,
MAP1LC3B2, DCAF16, AGO2, TPR, XPR1, UBE2K, NID1, AFAP1, SLC25A37, HSPD1, TBX3, PCDH7, CDK12, ARL1, UGP2, CD47, ATF6B, SPPL3, VPS25, CTNNAL1, CKAP5, SH3KBP1, ALAD, LASP1, ADAM10,
IL6ST, HNRNPUL1, ILF3, ZDHHC5, CHL1, PRKDC, ZNF507, CLPTM1, THBS1, HAT1, NUFIP2, PAICS, ZNF121, SNRNP200, GNAI2, USP24, TLN1, PC, AGTPBP1, BIRC6, PLCL1, NFKBIZ, AMD1, NAMPT, DLG5,
PLAA, SMARCAD1, CANX, STAM2, PHF14, DDX49, MBNL2, AFF2, CCDC149, ESYT2, BRAF, TPP2, ARFGEF2, UNC5D, LUC7L

Targets supported by HITS-CLIP, PAR-CLIP (14):
- GLS (glutaminase)
- PIKFYVE (phosphoinositide kinase, FYVE-type zinc finger containing)
- MAPRE2 (microtubule associated protein RP/EB family member 2)
- TAB2 (TGF-beta activated kinase 1 (MAP3K7) binding protein 2)
- VEZF1 (vascular endothelial zinc finger 1)
- TNPO1 (transportin 1)
- CDK17 (cyclin dependent kinase 17)
- TCF12 (transcription factor 12)
- CDC42SE2 (CDC42 small effector 2)
- ARID2 (AT-rich interaction domain 2)
- PRRC2C (proline rich coiled-coil 2C)
- PDCD4 (programmed cell death 4)
- FOXP1 (forkhead box P1)
- CLTC (clathrin heavy chain)

Targets supported by PAR-CLIP (120):
- ADD3 (adducin 3)
- ADNP (activity dependent neuroprotector homeobox)
- AIMP1 (aminoacyl tRNA synthetase complex interacting multifunctional protein 1)
- AKAP13 (A-kinase anchoring protein 13)
- AL590132.1
- ATF2 (activating transcription factor 2)
- ATP11C (ATPase phospholipid transporting 11C (ATP11C blood group))
- ATP6V1H (ATPase H+ transporting V1 subunit H)
- BMP2 (bone morphogenetic protein 2)
- BRWD1 (bromodomain and WD repeat domain containing 1)
- BTN3A2 (butyrophilin subfamily 3 member A2)
- CAB39 (calcium binding protein 39)
- CPEB4 (cytoplasmic polyadenylation element binding protein 4)
- CRLF3 (cytokine receptor like factor 3)
- CSDE1 (cold shock domain containing E1)
- CSNK1D (casein kinase 1 delta)
- CYP7B1 (cytochrome P450 family 7 subfamily B member 1)
- DDX56 (DEAD-box helicase 56)
- DNTTIP2 (deoxynucleotidyltransferase terminal interacting protein 2)
- DOCK7 (dedicator of cytokinesis 7)
- DPY19L4 (dpy-19 like 4)
- DYNLT1 (dynein light chain Tctex-type 1)
- EIF4G2 (eukaryotic translation initiation factor 4 gamma 2)
- ELL2 (elongation factor for RNA polymerase II 2)
- ENSG00000263020
- EPHA5 (EPH receptor A5)
- ERH (ERH mRNA splicing and mitosis factor)
- FHIP1A (FHF complex subunit HOOK interacting protein 1A)
- FOXO3 (forkhead box O3)
- GATD3 (glutamine amidotransferase class 1 domain containing 3)
- GOLPH3L (golgi phosphoprotein 3 like)
- GRB2 (growth factor receptor bound protein 2)
- H3C12 (H3 clustered histone 12)
- HDAC1 (histone deacetylase 1)
- ISCA1 (iron-sulfur cluster assembly 1)
- ISG20L2 (interferon stimulated exonuclease gene 20 like 2)
- ITGAV (integrin subunit alpha V)
- JADE2 (jade family PHD finger 2)
- KIF5B (kinesin family member 5B)
- KMT2A (lysine methyltransferase 2A)
- LARP4 (La ribonucleoprotein 4)
- LCOR (ligand dependent nuclear receptor corepressor)
- LIN28B (lin-28 RNA binding posttranscriptional regulator B)
- LONP2 (lon peptidase 2, peroxisomal)
- LRRC58 (leucine rich repeat containing 58)
- M6PR (mannose-6-phosphate receptor, cation dependent)
- MAT2B (methionine adenosyltransferase 2 non-catalytic beta subunit)
- MATR3 (matrin 3)
- MDN1 (midasin AAA ATPase 1)
- MED13L (mediator complex subunit 13L)
- MED17 (mediator complex subunit 17)
- MEF2C (myocyte enhancer factor 2C)
- MXD1 (MAX dimerization protein 1)
- MXD4 (MAX dimerization protein 4)
- NAA15 (N-alpha-acetyltransferase 15, NatA auxiliary subunit)
- NOTCH2 (notch receptor 2)
- NPTN (neuroplastin)
- NR3C2 (nuclear receptor subfamily 3 group C member 2)
- NSD3 (nuclear receptor binding SET domain protein 3)
- NSUN4 (NOP2/Sun RNA methyltransferase 4)
- NUDT4 (nudix hydrolase 4)
- NUP155 (nucleoporin 155)
- ORC2 (origin recognition complex subunit 2)
- PCK2 (phosphoenolpyruvate carboxykinase 2, mitochondrial)
- PEX13 (peroxisomal biogenesis factor 13)
- PEX2 (peroxisomal biogenesis factor 2)
- PHF12 (PHD finger protein 12)
- PHLPP1 (PH domain and leucine rich repeat protein phosphatase 1)
- PICALM (phosphatidylinositol binding clathrin assembly protein)
- PIM2 (Pim-2 proto-oncogene, serine/threonine kinase)
- PIP4P2 (phosphatidylinositol-4,5-bisphosphate 4-phosphatase 2)
- PLAG1 (PLAG1 zinc finger)
- PNPLA8 (patatin like domain 8, phospholipase A2)
- PNRC1 (proline rich nuclear receptor coactivator 1)
- PPM1G (protein phosphatase, Mg2+/Mn2+ dependent 1G)
- PPP3CA (protein phosphatase 3 catalytic subunit alpha)
- PRDX1 (peroxiredoxin 1)
- RAB8B (RAB8B, member RAS oncogene family)
- RABGEF1 (RAB guanine nucleotide exchange factor 1)
- RAPGEF2 (Rap guanine nucleotide exchange factor 2)
- RBMXL1 (RBMX like 1)
- RESF1 (retroelement silencing factor 1)
- REST (RE1 silencing transcription factor)
- RFWD3 (ring finger and WD repeat domain 3)
- RTF1 (RTF1 homolog, Paf1/RNA polymerase II complex component)
- SEC62 (SEC62 preprotein translocation factor)
- SELENOI (selenoprotein I)
- SIX4 (SIX homeobox 4)
- SLC35F5 (solute carrier family 35 member F5)
- SOCS5 (suppressor of cytokine signaling 5)
- SP3 (Sp3 transcription factor)
- SPIDR (scaffold protein involved in DNA repair)
- SREK1 (splicing regulatory glutamic acid and lysine rich protein 1)
- SRSF11 (serine and arginine rich splicing factor 11)
- SUPT5H (SPT5 homolog, DSIF elongation factor subunit)
- TAX1BP1 (Tax1 binding protein 1)
- TCERG1 (transcription elongation regulator 1)
- TDRKH (tudor and KH domain containing)
- THAP6 (THAP domain containing 6)
- TIMP4 (TIMP metallopeptidase inhibitor 4)
- TMEM138 (transmembrane protein 138)
- TNKS2 (tankyrase 2)
- TRIM32 (tripartite motif containing 32)
- VTA1 (vesicle trafficking 1)
- WAC (WW domain containing adaptor with coiled-coil)
- WNK1 (WNK lysine deficient protein kinase 1)
- WRN (WRN RecQ like helicase)
- YTHDC1 (YTH N6-methyladenosine RNA binding protein C1)
- YWHAE (tyrosine 3-monooxygenase/tryptophan 5-monooxygenase activation protein epsilon)
- YWHAQ (tyrosine 3-monooxygenase/tryptophan 5-monooxygenase activation protein theta)
- ZBTB20 (zinc finger and BTB domain containing 20)
- ZBTB38 (zinc finger and BTB domain containing 38)
- ZFAND3 (zinc finger AN1-type containing 3)
- ZFAND5 (zinc finger AN1-type containing 5)
- ZNF37A (zinc finger protein 37A)
- ZNF654 (zinc finger protein 654)
- ZNF664 (zinc finger protein 664)
- ZNF708 (zinc finger protein 708)
- ZNF728 (zinc finger protein 728)
- ZNF805 (zinc finger protein 805)

Targets supported by qCLASH (1):
CCND1
